Organism: Homo sapiens
Source: Harmonizome dataset GO Biological Process Annotations 2015
Set type: biological process

Genes (70):
- ADRB1 (adrenoceptor beta 1)
- AHNAK (AHNAK nucleoprotein)
- AKAP6 (A-kinase anchoring protein 6)
- ANK2 (ankyrin 2)
- ANK3 (ankyrin 3)
- ASIC2 (acid sensing ion channel subunit 2)
- CABP1 (calcium binding protein 1)
- CACNB1 (calcium voltage-gated channel auxiliary subunit beta 1)
- CACNB2 (calcium voltage-gated channel auxiliary subunit beta 2)
- CACNB3 (calcium voltage-gated channel auxiliary subunit beta 3)
- CACNB4 (calcium voltage-gated channel auxiliary subunit beta 4)
- CAMK2D (calcium/calmodulin dependent protein kinase II delta)
- CASQ2 (calsequestrin 2)
- CAV1 (caveolin 1)
- CLIC2 (CLIC family member 2)
- CRACR2A (calcium release activated channel regulator 2A)
- CRHR1 (corticotropin releasing hormone receptor 1)
- CTSS (cathepsin S)
- DMD (dystrophin)
- DRD2 (dopamine receptor D2)
- DRD4 (dopamine receptor D4)
- EPO (erythropoietin)
- FGF12 (fibroblast growth factor 12)
- FKBP1A (FKBP prolyl isomerase 1A)
- FKBP1B (FKBP prolyl isomerase 1B)
- GAL (galanin and GMAP prepropeptide)
- GALR2 (galanin receptor 2)
- GNB5 (G protein subunit beta 5)
- GSTM2 (glutathione S-transferase mu 2)
- GSTO1 (glutathione S-transferase omega 1)
- HAP1 (huntingtin associated protein 1)
- HOMER1 (homer scaffold protein 1)
- HRC (histidine rich calcium binding protein)
- HTT (huntingtin)
- IKBKB (inhibitor of nuclear factor kappa B kinase subunit beta)
- JPH1 (junctophilin 1)
- JPH2 (junctophilin 2)
- JPH3 (junctophilin 3)
- JPH4 (junctophilin 4)
- JSRP1 (junctional sarcoplasmic reticulum protein 1)
- KCNAB1 (potassium voltage-gated channel subfamily A regulatory beta subunit 1)
- KCNE1 (potassium voltage-gated channel subfamily E regulatory subunit 1)
- KCNE2 (potassium voltage-gated channel subfamily E regulatory subunit 2)
- KCNE5 (potassium voltage-gated channel subfamily E regulatory subunit 5)
- KCNIP2 (potassium voltage-gated channel interacting protein 2)
- KCNJ1 (potassium inwardly rectifying channel subfamily J member 1)
- KCNJ11 (potassium inwardly rectifying channel subfamily J member 11)
- KCNRG (potassium channel regulator)
- MMP9 (matrix metallopeptidase 9)
- MYO5A (myosin VA)
- NEDD4L (NEDD4 like E3 ubiquitin protein ligase)
- NKX2-5 (NK2 homeobox 5)
- NOS1 (nitric oxide synthase 1)
- NOS1AP (nitric oxide synthase 1 adaptor protein)
- NPPA (natriuretic peptide A)
- PDE4B (phosphodiesterase 4B)
- PDE4D (phosphodiesterase 4D)
- PKD2 (polycystin 2, transient receptor potential cation channel)
- PLA2G6 (phospholipase A2 group VI)
- PLCG2 (phospholipase C gamma 2)
- PLN (phospholamban)
- PRKACA (protein kinase cAMP-activated catalytic subunit alpha)
- RNF207 (ring finger protein 207)
- RYR2 (ryanodine receptor 2)
- S100A1 (S100 calcium binding protein A1)
- SRI (sorcin)
- STIM1 (stromal interaction molecule 1)
- STIM2 (stromal interaction molecule 2)
- STOM (stomatin)
- TRDN (triadin)

Gene list: regulation of cation channel activity
Any process that modulates the frequency, rate or extent of cation channel activity. (Gene Ontology, GO_2001257)
Link: http://amigo.geneontology.org/amigo/term/GO:2001257
